Organism: Homo sapiens
Source: CellMarker 2.0
Tissue: Thymus
Condition: normal

Marker genes (1):
- THY1 (Thy-1 cell surface antigen): reported as CD90; experiment (PMID 35371075)

Cell type: Endodermal progenitor cell, Thymus
Papers: CD90 Marks a Mesenchymal Program in Human Thymic Epithelial Cells In Vitro and In Vivo. Frontiers in immunology 2022 (PMID 35371075)
